# regulation of cellular component organization (GO:0051128)

Organism: Caenorhabditis elegans
Source: WormEnrichr library GO Biological Process AutoRIF
Set type: genes linked to the term through PubMed papers that mention both

Genes (16):
air-2 atn-1 dbn-1 dcap-1 emr-1 let-653 mix-1 pat-2 pat-3 pha-4 rad-51 sma-1 smc-4 syp-3 tln-1 vab-19
